# ZNF418 (zinc finger protein 418)

Organism: Homo sapiens
Source: GTRD 20.06
Method: at least one ChIP-seq meta-cluster of the factor in the promoter, -1000 to +100 bp from the transcription start site

Bound genes (52):
ACP3, AGGF1, ANKRD6, ANXA2, BAIAP2, CARS1, CD22, CDK17, CNEP1R1, ENSG00000188280, ENSG00000230021, ENSG00000233547, ENSG00000242292, ENSG00000250666, ENSG00000256155, ENSG00000256196, ENSG00000258711, ENSG00000263963, ENSG00000269188, ENSG00000278895, FAM170A, GALNT7, HLA-DQB1, ICE1, KATNIP,
LERFS, LINC00667, LINC02961, LIPF, MC5R, MIR4779, MIR548S, MT-CYB, MTCO3P12, MTND5P11, NBPF1, NCOA7, PPP1R12A, RCAN1, RFPL2, SCTR, SLC8A2, THUMPD3, TMEM131L, TMEM132A, UTS2, Y_RNA, ZFP64, ZNF225, ZNF225-AS1,
ZNF546, ZNF608
